Set: TG(18:0/20:3(5Z,8Z,11Z)/18:3(9Z,12Z,15Z))
Species: Homo sapiens
Database: Harmonizome dataset HMDB Metabolites of Enzymes
Link: http://www.hmdb.ca/metabolites/HMDB45012
Set type: metabolite
Association: protein-metabolite associations by manual literature curation
Measurement: association by literature curation

Genes (34):
- SLC27A1 (solute carrier family 27 member 1)
- MOGAT3 (monoacylglycerol O-acyltransferase 3)
- LIPF (lipase F, gastric type)
- CEL (carboxyl ester lipase)
- LIPE (lipase E, hormone sensitive type)
- APOC3 (apolipoprotein C3)
- LIPC (lipase C, hepatic type)
- APOA5 (apolipoprotein A5)
- LIPA (lipase A, lysosomal acid type)
- CES1 (carboxylesterase 1)
- APOA4 (apolipoprotein A4)
- MGLL (monoglyceride lipase)
- CD36 (CD36 molecule (CD36 blood group))
- PNLIPRP1 (pancreatic lipase related protein 1)
- APOA1 (apolipoprotein A1)
- MTTP (microsomal triglyceride transfer protein)
- CPT1B (carnitine palmitoyltransferase 1B)
- CETP (cholesteryl ester transfer protein)
- P4HB (prolyl 4-hydroxylase subunit beta)
- DGAT1 (diacylglycerol O-acyltransferase 1)
- DGAT2 (diacylglycerol O-acyltransferase 2)
- MOGAT1 (monoacylglycerol O-acyltransferase 1)
- PNPLA3 (patatin like domain 3, 1-acylglycerol-3-phosphate O-acyltransferase)
- APOB (apolipoprotein B)
- APOE (apolipoprotein E)
- MOGAT2 (monoacylglycerol O-acyltransferase 2)
- LPL (lipoprotein lipase)
- PNLIP (pancreatic lipase)
- LIPG (lipase G, endothelial type)
- PNLIPRP2 (pancreatic lipase related protein 2 (gene/pseudogene))
- PLB1 (phospholipase B1)
- CPT2 (carnitine palmitoyltransferase 2)
- PNPLA4 (patatin like domain 4, phospholipase and triacylglycerol lipase)
- CPT1A (carnitine palmitoyltransferase 1A)
